galactose catabolic process (GO:0019388)
Saccharomyces cerevisiae, YeastEnrichr library GO Biological Process 2018

Set type: genes annotated to a Gene Ontology biological process

Genes (9):
YHR210C, PGM1, GAL10, GAL1, YNR071C, PGM2, GRE3, GAL7, GAL3
